GO term: FtsZ-dependent cytokinesis
Species: Pseudomonas aeruginosa PAO1
Database: Gene Ontology annotations
Description: A cytokinesis process that involves a set of conserved proteins including FtsZ, and results in the formation of two similarly sized and shaped cells.
Identifier: GO:0043093
Parent terms: is a cytokinesis; is a reproductive process in single-celled organism; part of asexual reproduction
Aspect: biological process
Evidence codes: IBA biological aspect of ancestor; IEA electronic annotation

Genes annotated directly (3):
- ftsL (cell division protein FtsL): involved in, IBA; IEA
- ftsQ (cell division protein FtsQ): involved in, IBA; IEA
- PA3634 (cell division protein FtsB): involved in, IBA; IEA

Genes annotated directly: involved in, IEA (7):
- ftsA (cell division protein FtsA)
- ftsI (penicillin-binding protein 3)
- ftsW (cell division protein FtsW)
- ftsZ (cell division protein FtsZ)
- PA0974 (hypothetical protein)
- pbpC (penicillin-binding protein 3A)
- zipA (cell division protein ZipA)

Genes annotated directly: involved in, IBA (6):
amiA amiB mreB PA4011 PA4029 PA5227
